Organism: Drosophila melanogaster
Source: Alliance of Genome Resources disease annotations
Evidence codes: IEA electronic annotation

Associated genes (1):
- CG5013 (uncharacterized protein): implicated via orthology, IEA based on METTL23 (Hsa)

Disease: autosomal recessive intellectual developmental disorder 44
An autosomal recessive intellectual developmental disorder that has material basis in homozygous mutation in the METTL23 gene on chromosome 17q25.
Identifier: DOID:0081208
Synonyms: INTELLECTUAL DISABILITY, AUTOSOMAL RECESSIVE 44; mental retardation, autosomal recessive 44; METTL23-RELATED CONDITION; MRT44
Parent terms: is a autosomal recessive intellectual developmental disorder
